Congenital Muscular Dystrophy-Dystroglycanopathy With Brain And Eye Anomalies
Homo sapiens, Enrichr library GeDiPNet 2023

Set type: genes associated with a disease
Resource: http://gedipnet.bicnirrh.res.in/

Genes (11):
- CRPPA-AS1 (CRPPA antisense RNA 1)
- POMGNT2 (protein O-linked mannose N-acetylglucosaminyltransferase 2 (beta 1,4-))
- TBCE (tubulin folding cofactor E)
- RXYLT1 (ribitol xylosyltransferase 1)
- GMPPB (GDP-mannose pyrophosphorylase B)
- B3GALNT2 (beta-1,3-N-acetylgalactosaminyltransferase 2)
- B4GAT1 (beta-1,4-glucuronyltransferase 1)
- B3GNT2 (UDP-GlcNAc:betaGal beta-1,3-N-acetylglucosaminyltransferase 2)
- CRPPA (CDP-L-ribitol pyrophosphorylase A)
- DAG1 (dystroglycan 1)
- POMK (protein O-mannose kinase)
